troponin I binding (GO:0031013)
Homo sapiens, miEAA, GO Annotations indirect mature

microRNAs (41):
- hsa-miR-1224-3p
- hsa-miR-1260a
- hsa-miR-1260b
- hsa-miR-15a-5p
- hsa-miR-15b-5p
- hsa-miR-16-5p
- hsa-miR-183-5p
- hsa-miR-186-5p
- hsa-miR-193b-5p
- hsa-miR-195-5p
- hsa-miR-20b-3p
- hsa-miR-3137
- hsa-miR-3170
- hsa-miR-3192-3p
- hsa-miR-335-5p
- hsa-miR-3606-3p
- hsa-miR-3686
- hsa-miR-424-5p
- hsa-miR-4502
- hsa-miR-451b
- hsa-miR-4652-3p
- hsa-miR-4732-5p
- hsa-miR-4743-3p
- hsa-miR-4755-3p
- hsa-miR-4762-3p
- hsa-miR-497-5p
- hsa-miR-5006-5p
- hsa-miR-513a-3p
- hsa-miR-513c-3p
- hsa-miR-532-3p
- hsa-miR-532-5p
- hsa-miR-548e-5p
- hsa-miR-5583-3p
- hsa-miR-564
- hsa-miR-6507-5p
- hsa-miR-6742-5p
- hsa-miR-6749-3p
- hsa-miR-6767-3p
- hsa-miR-6832-5p
- hsa-miR-6838-5p
- hsa-miR-6855-5p
